Organism: Danio rerio
Source: Gene Ontology annotations
Aspect: molecular function
Evidence codes: ISS sequence or structural similarity

Genes annotated directly (1):
- apex1 (apurinic/apyrimidinic endodeoxyribonuclease 1): enables, ISS

GO term: class II DNA-(apurinic or apyrimidinic site) endonuclease activity
Catalysis of the hydrolysis of ester linkages immediately 5' to an apurinic/apyrimidinic (AP; also called abasic) site within a deoxyribonucleic acid molecule by creating internal breaks, generating a single-strand break with 5'-deoxyribose phosphate and 3'-hydroxyl ends.
Identifier: GO:0052720
Synonyms: class II DNA-(apurinic or apyrimidinic site) lyase activity
Parent terms: is a DNA-(apurinic or apyrimidinic site) endonuclease activity; is a DNA endonuclease activity, producing 5'-phosphomonoesters
